craniofacial-deafness-hand syndrome
Homo sapiens, Alliance of Genome Resources disease annotations

A syndrome characterized by a flat facial profile, hypertelorism, a hypoplastic nose with slitlike nares, and sensorineural hearing loss that has material basis in heterozygous mutation in the PAX3 gene on chromosome 2q36.1.

Identifier: DOID:0111336
Synonyms: CDHS; Sommer-Young-Wee-Frye syndrome
Parent terms: is a autosomal dominant disease; is a sensorineural hearing loss; is a syndrome; is a Multiple Abnormalities; is a Craniofacial Abnormalities
Evidence codes: IAGP association of genotype and phenotype

Associated genes (1):
- PAX3 (paired box 3): implicated, IAGP
